gastroesophageal adenocarcinoma
Homo sapiens, Rat Genome Database disease ontology annotations

A gastroesophageal cancer that has material basis in abnormally proliferating cells, derives from epithelial cells, which originate in glandular tissue.

Identifier: DOID:0080375
Synonyms: gastric and esophageal adenocarcinoma; gastro-esophageal adenocarcinoma
Parent terms: is a gastroesophageal cancer; is a adenocarcinoma
Evidence codes: HEP high-throughput expression pattern; IEP expression pattern

Genes annotated directly (2):
- MAP3K13 (mitogen-activated protein kinase kinase kinase 13): HEP PMID:33334899
- MIR222 (microRNA 222): disease progression, IEP PMID:25429911
